# ZNF212 (zinc finger protein 212)

Organism: Homo sapiens
Source: ChEA3 tissue library, other lower GI
Content: genes co-expressed with the factor in samples of this tissue

Co-expressed genes (300):
SKIC2, GLI4, SLC29A2, KAZALD1, FBXL15, PEX6, ATG4B, PEBP1, PPFIA3, SEC13, POLM, CC2D1A, NAPRT, THOP1, CYC1, LPAR2, COQ8B, SLC67A1, SELENOO, PRR15, SOWAHD, FAM3A, APEH, FBXL6, SELENBP1,
TP53I3, FAM174C, SLC33A2, MTCO1P2, HEXD, TRPM4, WASH3P, MCRIP2, ZDHHC1, HSD11B2, NR2F6, BRME1, KAT8, MON1A, ZFTRAF1, PTPN18, ELMO3, MED24, SGSM3, SPHK2, RP13-198D9.4, ZNF692, PTOV1, POLRMT, FZR1,
ZNHIT2, EPN3, SPRN, ALKBH7, GMPPA, MKS1, INTS11, MAP2K3, SUOX, SCRN2, XXCOS-LUCA11.5, NEIL1, CTDSP1, SSH3, MEN1, LL0XNC01-131B10.2, HDAC10, ARSA, GALT, PPP1R16A, RAB40C, AIFM1, PMM1, NUDT16, NAGLU,
SURF1, C1QTNF12, CTA-963H5.5, CYSTM1, ECI2, MYL5, PGAP3, ABCF3, FKBP8, AKR7A2, RAB20, ACBD4, CPT1B, NICOL1, DMAP1, RILP, ECHS1, ENDOG, IRF3, TSEN54, ZNF524, APEX2, RP11-459A10.1, PDXP, NDUFC2,
LRRC75B, SAT2, GLOD5, TMEM219, PCYT2, RNF31, SINHCAFP1, AP5Z1, CLASRP, ZNF513, ACADS, TRMT2A, RBBP8NL, C5orf52, ZNF784, CHMP1A, CBLC, AKR1A1, ACY1, ABHD14B, PARP3, GSTK1, GAK, MAP2K2, RASSF7,
GPT, CACTIN, PSMC5, ACTR1B, AUP1, RGS11, RHOT2, MNMIP1, TAPBPL, MLF2, INTS5, OSBPL7, FBXO31, TFPT, REXO4, URGCP, RP1-228H13.2, CCHCR1, SLC3A2, SMARCD2, ACADVL, CDR2L, AXIN1, SLC39A4, SLC25A10,
MDH2, HDHD3, GSDMD, LRCH4, KRTAP9-1, DEFB118, TMEM203, STAP2, MIGA2, RPL23AP57, CTD-2318O12.1, RP11-163O19.11, ZNF467, PYM1, RP11-190G13.4, SLC4A1APP1, DND1P1, MEPCE, ZNF787, SCNN1D, SDSL, ASPSCR1, PRDX5, HMG20B, MTND6P4,
GUSB, TPRN, PHETA2, CDC42BPG, SIGIRR, GALP, MAEA, AQP7P4, POLR2H, ZNF574, HAPLN4, RPL31P15, MVB12A, MTCO1P11, AGAP14P, SHMT1, COX5A, GAS2L1, CYREN, RHPN1, DHDH, GAS6, USP5, RP11-140L24.3, CXXC1,
RPS7P9, MAF1, SPAG4, MTG1, IGHV5-78, EDN2, TCEA3, TAX1BP3, FASTK, ADAT3, AURKAIP1, TMEM175, ATRAID, RP11-352E6.2, STARD3, GUK1, MB, DPH7, ATP6V0D1, PPIL2, TMEM14DP, XXYAC-YRM2136_A.2, CIRBP, RNF5, COMTD1,
RAB5C, ABC7-42391500H16.4, KCNH3, PRADC1, CPSF1, MED15, ARL6IP1P3, TMEM115, MPV17L2, PRDX2, RP11-193H5.9, CDK10, SYT8, ADCK5, AC079248.1, TAL2, INO80E, TSC2, CISD3, CTC-661I16.2, DPP7, DCAF15, MRFAP1, GDI2P2, SPSB3,
FAM229A, CDK18, RPSAP33, GARIN6, ADAMTS13, PSMD3, TRAF4, FAM86GP, STXBP2, ZFAND2B, MDK, TBC1D13, TNNC1, DOLPP1, MTCO2P2, TMEM54, CHCHD2, BAX, ARFGAP1, UBALD2, MTCYBP13, DHRS4L2, MRPS25, ARPC1A, KRT12,
UQCRC1, PTK6, BAIAP2L2, SAP25, UBXN6, TEPSIN, C1orf122, SF3B5, HSPD1P16, DSG1, MEA1, SF3B4, ELL3, NAT14, PPP2R3B, KRT8P38, HACL2, RPL3P12, SLC22A9, GAL, TPRA1, UCKL1, NAGS, LRSAM1, MCRS1
